microRNA set: N-terminal peptidyl-glycine N-myristoylation (GO:0018008)
Species: Homo sapiens
Database: miEAA, GO Annotations indirect mature

microRNAs (10):
- hsa-miR-181a-5p
- hsa-miR-181b-5p
- hsa-miR-181c-5p
- hsa-miR-181d-5p
- hsa-miR-186-5p
- hsa-miR-193b-3p
- hsa-miR-23b-3p
- hsa-miR-30d-5p
- hsa-miR-615-3p
- hsa-miR-744-5p
